# tRNA modification in the mitochondrion

Organism: Rattus norvegicus
Source: Reactome, Enrichment Map gene sets
Note: members projected from human orthologs

Genes (1):
Yrdc

Identifier: 10187025
